steroid biosynthetic process (GO:0006694)
Saccharomyces cerevisiae, YeastEnrichr library GO Biological Process 2018

Set type: genes annotated to a Gene Ontology biological process

Genes (14):
- ERG4 (delta(24(24(1)))-sterol reductase)
- MVD1 (diphosphomevalonate decarboxylase MVD1)
- HMG2 (hydroxymethylglutaryl-CoA reductase (NADPH) HMG2)
- HMG1 (hydroxymethylglutaryl-CoA reductase (NADPH) HMG1)
- ERG24 (delta(14)-sterol reductase)
- PDR16 (phosphatidylinositol transporter)
- ERG1 (squalene monooxygenase)
- CYB5 (Cyb5p)
- ERG3 (C-5 sterol desaturase)
- ERG25 (methylsterol monooxygenase)
- ERG11 (sterol 14-demethylase)
- PDR17 (phosphatidylinositol transporter)
- NSG1 (Nsg1p)
- NSG2 (Nsg2p)
